Gene list: TG(18:1(11Z)/18:1(11Z)/o-18:0)
Species: Homo sapiens
Database: Harmonizome dataset HMDB Metabolites of Enzymes
Link: http://www.hmdb.ca/metabolites/HMDB49281
Set type: metabolite
Association: protein-metabolite associations by manual literature curation
Measurement: association by literature curation

Genes (34):
APOA1, APOA4, APOA5, APOB, APOC3, APOE, CD36, CEL, CES1, CETP, CPT1A, CPT1B, CPT2, DGAT1, DGAT2, LIPA, LIPC, LIPE, LIPF, LIPG, LPL, MGLL, MOGAT1, MOGAT2, MOGAT3,
MTTP, P4HB, PLB1, PNLIP, PNLIPRP1, PNLIPRP2, PNPLA3, PNPLA4, SLC27A1
